(S)-2-hydroxy-acid oxidase activity
Caenorhabditis elegans, Gene Ontology annotations

Catalysis of the reaction: (S)-2-hydroxy-acid + O2 = 2-oxo acid + H2O2.

Identifier: GO:0003973
Parent terms: is a oxidoreductase activity, acting on the CH-OH group of donors, oxygen as acceptor
Aspect: molecular function
Evidence codes: IBA biological aspect of ancestor; IEA electronic annotation

Genes annotated directly (1):
- F41E6.5 (FMN hydroxy acid dehydrogenase domain-containing protein): enables, IEA; IBA
